Transcription factor: MEF2C (myocyte enhancer factor 2C)
Organism: Homo sapiens
Source: ChEA3, GTEx co-expression library
Content: the 300 genes whose expression follows the factor's most closely across GTEx samples

Co-expressed genes (300):
PPP3CB, RTN2, CAP2, CACNA2D1, MYADML2, MEF2C-AS1, CASQ1, STAU2, YIPF7, ATP1B4, CACNB1, MYOZ3, KCNQ5, LRRC20, PKIA, CACNA1S, DUSP26, TMEM38A, LINC01372, MYOT, MSS51, AMPD1, ANKRD39, KLHL33, FBXL17,
PAX7, CUTC, DOK5, CLCN1, CAVIN4, TMOD4, UBE2D4, C10orf71, TGFB2-AS1, MYOZ1, ANKRD23, DUSP29, CACNG6, MYL1, SLC8A3, KBTBD12, APOBEC2, FKBP3, PHTF2, CA3, CCDC28B, MNAT1, LINP1, TNNI1, LMOD3,
BTBD1, SUCLA2, KLHL34, UQCC6, NT5C1A, ANO5, PRSS56, COPS4, KBTBD13, SHISA4, TRDN, P2RX6, LRRC39, NIPSNAP3B, STAC3, TXLNB, SH3BGR, CAV3, KCNA7, SMTNL1, OSTN, CCDC43, MYL11, VGLL2, LYRM7,
AGL, ASB14, PRECSIT, PPP1R3A, PRKN, ART1, MIR1-1HG, POPDC3, TAL2, DCAF6, SRPK3, SYPL2, SLC25A12, CAPN3, PYGM, TOB1-AS1, SLN, DUSP13B, PRKCQ, TRIM72, ASB10, HYAL4, VDAC3, ZYG11B, LRRC30,
PLA2G4C, MAMSTR, ST3GAL3, MYPN, SCN4A, TTC33, SLCO5A1, ACTA1, PTGES3L, PGPEP1L, DPP8, FBP2, TNNI2, TNNT3, PHKG1, PROB1, FGF6, XPO4, MAPK12, CIROZ, PRPH2, LINC01634, MYL6B, LBX1, JPH1,
MIR133A1HG, LINC02541, JSRP1, RAPSN, GRSF1, GADL1, RPL3L, TM6SF1, R3HDM1, SIX1, BRMS1L, LINC02308, ENO3, SNRNP27, MTLN, FAM184B, LINC00515, ASB15, TPM3, TNNC2, GUF1, ASB16, SLC36A2, TNNT1, CUL5,
NXPE3, SPRYD7, MYBPC2, XTBD1, CHRNA10, CACNG1, FEM1A, RBM24, LINC01563, NIPSNAP2, HJV, KPNA3, MYLK2, PDCD2L, BIN1, ASB5, KLHL41, XIRP2, FSD2, LRRC38, UBR3, RNF123, VHRT, ADSS1, IDI2,
FHL3, USP13, CAB39, HINT3, SCHIP1, ANKRD46, ASB8, SEMA6C, RYR1, MYBPC1, ZNF41, PFKM, LY86-AS1, PFN2, YWHAG, ADSL, TRIM54, PGM1, CHRNB1, UBE2QL1, HOMER1, DUSP28, RASA4B, CAND2, AKAP6,
NRAP, PDLIM3, CNOT4, LRRC2, RPUSD4, MYF5, RBFOX1, ATP2A1, ACYP2, COX11, RAD23A, PRKAG3, GYS1, FNDC5, ASB12, CKM, NEB, ADCY2, PHKB, KPNA4, PLCD4, AP4S1, DNASE1L1, SYNPO, SGCA,
KALRN, PARVB, TTN, LINC01854, RWDD2B, DTWD2, SOX9-AS1, FYCO1, MUSTN1, HDIP1, ASB11, EPDR1, ILRUN, ZNF25, MED14OS, ASB2, FTCDNL1, PKNOX2, RASA4, DBNDD1, HBS1L, TBR1, EEF1A2, ELP3, DDIT4L,
VDAC1, NEU3, CLIC5, AMOT, PDHX, RAB12, RHOBTB1, APOL5, GJD4, WBP4, C4orf54, OPTN, C22orf39, SATB1, UBE3A, MRPL1, MAFA, FXR1, SNRNP25, PLPP7, NDUFS4, NGRN, ATRNL1, NKIRAS1, CFL2,
UBE2E3, MECR, ACTN3, KCNV1, PCMT1, SLC25A46, TMEM143, PITX3, VBP1, AKTIP, CHCHD3, SCN1B, UTP11, UBE2G1, TMEM38B, PRKRA, PPP2R3A, KLHL40, NAA30, HTR2A, KCNJ11, CDNF, RBM18, TAF12-DT, EIF2B3
